Set: abnormality of the endometrium
Species: Homo sapiens
Database: Harmonizome dataset GWASdb SNP-Phenotype Associations
Description: An anomaly of the inner mucous membrane of the uterus. (Human Phenotype Ontology, HP_0030126)
Link: http://jjwanglab.org/gwasdb/gwasdb2/gwasdb2/go_trait/HP:0030126
Set type: phenotype
Association: gene-phenotype associations by manual GWAS curation
Measurement: genetic association by data aggregation from genome-wide association and other genetic association studies

Genes (111):
HNF1B LOC643623 USP10 APBA2 KAT2B LINC00189 CACNA2D3 ADAM12 LINGO2 DCC ABCC1 FARP1 CACNA1C OGFRL1 FRMD8 CPED1 TTC23 PCSK6 IQSEC3 ITPR2 MAN1B1 NEDD4L SHROOM3 LOC146513 ZMYND15
TTYH1 LOC100507195 BTNL2 ALKBH6 DOCK1 CLIP3 SRGAP1 SCARB1 PTPRO PAQR5 GPA33 ADARB2 AIFM2 SP100 GTSF1 RNF168 RNLS CNBD1 FAM13A DPH6 MRPL23 FOXP1 PRLR ARHGEF10 PPA2
DLG2 PRKN GNAI1 NUDT3 PITPNM3 FGFR2 DOCK5 CDH23 LRP1 DGKI TMEM222 NRG3 CEP128 DSCAML1 DAB1 PKHD1 GABRB1 AADACL3 ARID1A INSC LOXHD1 MARCHF1 MTHFR SLIT3 MROH2A
RAI1 LOC100287010 MTUS1 ADGRB3 SASH1 ONECUT2 MAGI1 NDFIP1 XRN1 BBS12 GSTO1 ROBO2 TMPRSS4 SH2D7 CETN4P PCSK2 SPPL2A VWDE CDYL2 PALLD CTIF KCTD16 FOXN3 CDHR3 IFNAR2
FYN CTNND2 TTC12 HEATR1 RIC1 LINC01630 GAS2 CACNG2 PEX1 GLRA3 MAPK4
